GO term: TSC1-TSC2 complex binding
Species: Xenopus tropicalis
Database: Gene Ontology annotations
Description: Binding to a TSC1-TSC2 complex.
Identifier: GO:0062078
Synonyms: tuberin sclerosis complex binding; tuberin-hamartin complex binding
Parent terms: is a protein-containing complex binding
Aspect: molecular function
Evidence codes: IBA biological aspect of ancestor

Genes annotated directly (1):
- tbc1d7 (TBC1 domain family member 7): enables, IBA
